Structure: distal medullary amacrine neuron Dm10
Species: Drosophila melanogaster
Database: Alliance of Genome Resources curated wild-type expression
Description: Distal medullary wide-field amacrine neuron whose cell body is located in the cell body rind of the medulla. It has a distinct tri-stratified layer pattern, branching extensively in medulla layers M1, M3B and M5. Its arbor resembles an ellipse, with the long axis aligned with the dorsal-ventral axis, and covering less than 10 columns. The processes in M1 and M3B to M5 are located in an intracolumnar position. There are around 300 Dm10 neurons per hemisphere. They are GABAergic (Davis et al., 2020).
Identifier: FBbt:00110135
Synonyms: distal medullary amacrine neuron Dm1-5; Dm1-5; Dm10
Parent terms: is a distal medullary amacrine neuron; is a Notch OFF hemilineage secondary neuron; is a adult GABAergic neuron; is a optic lobe wide-field columnar neuron

Genes expressed here (2):
- ey (eyeless): (adult stage, in situ reporter) PMID:18403201
- Lim3 (Lim3): (adult stage, in situ reporter) PMID:31939737
